# SPEG (striated muscle enriched protein kinase)

Organism: Homo sapiens
Source: KEA3, STRING.bind library
Content: physical partners from STRING

Interacting proteins (119):
A1BG-AS1, ACTN1, ACTN2, ACTN3, ACTN4, AIF1, AIF1L, CABP1, CABP2, CABP4, CABP5, CABP7, CALB1, CALB2, CALM1, CALM2, CALM3, CALML3, CALML4, CALML5, CALML6, CALN1, CETN1, CETN2, CETN3,
CHP1, CHP2, CIB1, CIB2, CIB3, CIB4, CLXN, DMD, DRC8, DRP2, DYTN, EFCAB11, EFCAB13, EFCAB3, EFCAB6, EFCAB7, EFCAB9, EHBP1, EHBP1L1, GUCA1A, GUCA1B, GUCA1C, HPCA, HPCAL1, HPCAL4,
KCNIP1, KCNIP2, KCNIP3, KCNIP4, LASP1, LMOD2, MAPK1, MAPK11, MAPK12, MAPK13, MAPK14, MAPK15, MAPK3, MAPK4, MAPK6, MAPK7, MYBPC1, MYBPC2, MYH1, MYH10, MYH11, MYH3, MYH4, MYH6, MYH7,
MYH7B, MYH8, MYH9, MYL1, MYL10, MYL11, MYL12A, MYL12B, MYL2, MYL3, MYL4, MYL5, MYL6, MYL6B, MYL7, MYL9, MYLK3, MYLK4, MYO18A, NCALD, NCS1, NEB, OBSCN, OCM, OCM2,
PPP3R1, PPP3R2, PTK7, PVALB, RCVRN, RHBDL3, SCGN, SPATA21, TESC, TNNC1, TNNC2, TNNI1, TNNI3, TNNT2, TNNT3, TTN, USP32, UTRN, VSNL1
